Organism: Bos taurus
Source: Gene Ontology annotations
Aspect: biological process
Evidence codes: IEA electronic annotation

Genes annotated directly (1):
- WEE2 (WEE2 oocyte meiosis inhibiting kinase): involved in, IEA

GO term: negative regulation of oocyte maturation
Any process that stops, prevents or reduces the frequency, rate or extent of oocyte maturation.
Identifier: GO:1900194
Synonyms: down regulation of oocyte maturation; down-regulation of oocyte maturation; downregulation of oocyte maturation
Parent terms: is a regulation of oocyte maturation; is a negative regulation of cell maturation; is a negative regulation of reproductive process
Regulates: negatively regulates oocyte maturation
